Organism: Homo sapiens
Source: Harmonizome dataset Pathway Commons Protein-Protein Interactions
Set type: interacting protein
Association: protein-protein associations from low-throughput or high-throughput protein-protein interaction data
Measurement: association by data aggregation

Genes (26):
ACVR1B, BAMBI, SMAD9, ACVR2B, MAP3K7, SMAD3, INHBA, LEFTY1, HRAS, FKBP1A, CFC1, RRAS, TGFBR1, GDF11, SMAD2, MAP3K7CL, INHBB, CRIPTO, LEFTY2, SMAD1, NODAL, HSP90AA1, CER1, NRAS, ACVR2A,
HSP90AB1

Set: ACVR1C
activin A receptor, type IC. ACVR1C is a type I receptor for the TGFB (see MIM 190180) family of signaling molecules. Upon ligand binding, type I receptors phosphorylate cytoplasmic SMAD transcription factors, which then translocate to the nucleus and interact directly with DNA or in complex with other transcription factors (Bondestam et al., 2001 [PubMed 12063393]).[supplied by OMIM, Mar 2008] (NCBI Entrez Gene Database, 130399)
Link: http://www.ncbi.nlm.nih.gov/gene/130399
